Organism: Homo sapiens
Source: Harmonizome dataset GO Biological Process Annotations
Set type: biological process
Association: gene-biological process associations from curated gene annotations
Measurement: association by literature curation

Genes (26):
- AMBRA1 (autophagy and beclin 1 regulator 1)
- CCL19 (C-C motif chemokine ligand 19)
- CCL21 (C-C motif chemokine ligand 21)
- CCR7 (C-C motif chemokine receptor 7)
- CDC42 (cell division cycle 42)
- EPHA8 (EPH receptor A8)
- FGF2 (fibroblast growth factor 2)
- FGFR3 (fibroblast growth factor receptor 3)
- FGR (FGR proto-oncogene, Src family tyrosine kinase)
- FLT1 (fms related receptor tyrosine kinase 1)
- FLT3 (fms related receptor tyrosine kinase 3)
- IRS1 (insulin receptor substrate 1)
- KIT (KIT proto-oncogene, receptor tyrosine kinase)
- LYN (LYN proto-oncogene, Src family tyrosine kinase)
- NOD2 (nucleotide binding oligomerization domain containing 2)
- PDGFB (platelet derived growth factor subunit B)
- PDGFRA (platelet derived growth factor receptor alpha)
- PDGFRB (platelet derived growth factor receptor beta)
- PTK2 (protein tyrosine kinase 2)
- PTK2B (protein tyrosine kinase 2 beta)
- RAC1 (Rac family small GTPase 1)
- SRC (SRC proto-oncogene, non-receptor tyrosine kinase)
- TEK (TEK receptor tyrosine kinase)
- TGFB1 (transforming growth factor beta 1)
- VAV2 (vav guanine nucleotide exchange factor 2)
- VAV3 (vav guanine nucleotide exchange factor 3)

Gene list: positive regulation of phosphatidylinositol 3-kinase activity
Any process that activates or increases the frequency, rate or extent of phosphatidylinositol 3-kinase activity. (Gene Ontology, GO_0043552)
Link: http://amigo.geneontology.org/amigo/term/GO:0043552
